TIMM50
Homo sapiens, Enrichr library BioPlex 2017

Set type: proteins that physically interact with the named protein or belong to its complex
Resource: http://bioplex.hms.harvard.edu/

Genes (22):
NCKAP1, CYFIP1, ZSCAN20, ZNF629, ZNF624, ZNF724, MUC5B, BPIFB1, WASF3, WASF2, JCHAIN, ABI1, HDAC6, ZNF100, ZKSCAN8, BRK1, CYFIP2, WASF1, GNE, ZNF852, ABI2, DPP9
